Organism: Homo sapiens
Source: Orphanet rare diseases and associated genes

Associated genes (1):
- GHSR (growth hormone secretagogue receptor): disease-causing germline mutation(s)

Disease: Short stature due to GHSR deficiency
Short stature due to GHSR deficiency is a rare, genetic, endocrine growth disease, resulting from growth hormone secretagogue receptor (GHSR) deficiency, characterized by postnatal growth delay that results in short stature (less than -2 SD). The pituitary gland is typically without morphological changes, although anterior pituitary gland hypoplasia has been reported.
Identifier: ORPHA:314811
Parent terms: is a Non-acquired pituitary hormone deficiency
